# CUT catabolic process

Organism: Drosophila melanogaster
Source: Gene Ontology annotations
Aspect: biological process
Evidence codes: IBA biological aspect of ancestor; IEA electronic annotation

The chemical reactions and pathways resulting in the breakdown of cryptic unstable transcripts (CUTs).

Genes annotated directly (3):
- Dis3 (Dis3): involved in, IEA
- Rrp4 (Rrp4): involved in, IBA
- Rrp40 (Ribosomal RNA processing 40): involved in, IBA

Further genes annotated to more specific terms (2):
- Zcchc7 (Zinc finger CCHC-type containing 7)
- Rrp6 (Rrp6)

Identifier: GO:0071034
Synonyms: cryptic unstable transcript catabolic process
Parent terms: is a RNA catabolic process
Child terms with annotated genes: nuclear polyadenylation-dependent CUT catabolic process (2)
